# spermatogenic failure 42

Organism: Xenopus tropicalis
Source: Alliance of Genome Resources disease annotations
Evidence codes: IEA electronic annotation

A spermatogenic failure characterized by multiple morphologic abnormalities of the flagella resulting in severly impaired sperm progressive motility and infertility that has material basis in homozygous or compound heterozygous mutation in the TTC29 gene on chromosome 4q31.22.

Associated genes (1):
- ttc29 (tetratricopeptide repeat domain 29): implicated via orthology, IEA based on TTC29 (Hsa)

Identifier: DOID:0111923
Synonyms: SPGF42
Parent terms: is a autosomal recessive disease; is a spermatogenic failure
